Relations of Homo sapiens ABCA8 in curated interaction databases, through Pathway Commons

ABCA8 interacts with ABCA6 (BioGRID) [PMID 33961781]; AMY1A (BioGRID) [PMID 33961781]; AMY1B (BioGRID) [PMID 33961781]; AMY1C (BioGRID) [PMID 33961781]; BRD1 (BioGRID) [PMID 31753913]; CST2 (BioGRID) [PMID 33961781]; CST4 (BioGRID) [PMID 33961781]; DISC1 (IntAct) [PMID 31413325]; ONECUT1 (BIND) [PMID 14988562].